GO term: DNA insertion or deletion binding
Species: Dictyostelium discoideum
Database: Gene Ontology annotations
Description: Binding to a double-stranded DNA region containing an insertion or a deletion.
Identifier: GO:0032135
Synonyms: insertion binding
Parent terms: is a mismatched DNA binding
Aspect: molecular function
Evidence codes: ISS sequence or structural similarity

Genes annotated directly (1):
- msh3 (DNA mismatch repair protein): enables, ISS
